Kinase: RET (ret proto-oncogene)
Species: Homo sapiens
Database: KEA3, PhosphoNetworks.rawKSI library
Content: substrates found on protein microarrays (PhosphoNetworks)

Substrates (127):
ABI2 ACAP2 AKT3 ANKRD1 ASCC1 ASPSCR1 CAMKK1 CBFA2T3 CC2D1A CCDC97 CCNQ CD99L2 CDK2AP1 CHGB CKM CNOT10 CRIP1 CRIP2 CSDE1 CSRP1 CSRP2 CSRP3 CTTN EIF4A2 EIF4A3
EIF4B EIF4H ETF1 ETS1 ETV7 EXOSC1 EXOSC3 EXOSC7 EZH1 GPBP1L1 HIRIP3 HLCS HMGN3 HNRNPAB HNRNPK HSPA2 IL17B IRF3 KCNIP2 KCNIP4 KHDC4 KHDRBS2 LAS1L LIG1 LINC00471
LRRFIP1 LZTS3 MAGEB6 MAPK7 MDM4 MEOX1 MLX MT-CO1 MYRF NCAPG NCBP2 NELFA NOC2L NRIP2 OTUD7B PDCD5 PINX1 PKNOX1 POLR1C POP7 PPIE PPP1R13L PPP1R8 PQBP1 PRDM10
PRKAR1A R3HDM2 RAD23B RAG2 RBM17 RBM46 RNF114 RNH1 RSBN1 RUVBL2 SAFB2 SARS1 SLC4A1AP SMPX SNRNP70 SNUPN SOX10 SPAG7 SRA1 SRRM3 SRXN1 SSBP4 SSX2 SUMO4 TBC1D10B
TBX20 TCEAL6 TDP2 TERF2IP TFPT TMIGD2 TOX TRIM24 TRIM28 TRIP10 TSC22D3 TSC22D4 UBE2L3 UBXN1 UPK3A XPA XRCC4 ZC3H7A ZCCHC8 ZHX1 ZHX3 ZNF221 ZNF280D ZNF428 ZNF502
ZNF784 ZYX
